# L-glutamate gamma-semialdehyde dehydrogenase (NAD+) activity

Organism: Xenopus tropicalis
Source: Gene Ontology annotations
Aspect: molecular function
Evidence codes: IBA biological aspect of ancestor; IEA electronic annotation

L-glutamate 5-semialdehyde + NAD+ + H2O = L-glutamate + NADH + 2 H+.

Genes annotated directly (1):
- aldh4a1 (aldehyde dehydrogenase 4 family member A1): enables, IEA; IBA

Identifier: GO:0003842
Parent terms: is a aldehyde dehydrogenase (NAD+) activity
